Organism: Caenorhabditis elegans
Source: Gene Ontology annotations
Aspect: biological process
Evidence codes: IMP mutant phenotype

Genes annotated directly (2):
- gpa-16 (Guanine nucleotide-binding protein alpha-16 subunit): involved in, IMP PMID:14534142
- cap-2 (F-actin-capping protein subunit beta): involved in, IMP PMID:7950325

Further genes annotated to more specific terms (31):
- meg-3 (uncharacterized protein)
- nop-1 (Pseudocleavage protein nop-1)
- csr-1 (Piwi domain-containing protein)
- math-33 (Ubiquitin carboxyl-terminal hydrolase 7)
- T05H10.1 (Ubiquitin carboxyl-terminal hydrolase 47)
- meg-4 (J domain-containing protein)
- elc-1 (Elongin-C)
- usp-46 (Ubiquitin carboxyl-terminal hydrolase 46)
- apx-1 (Anterior pharynx in excess protein 1;Delta-like protein;EGF-like domain-containing protein)
- npp-10 (Nuclear pore complex protein Nup98)
- cyb-2.1 (G2/mitotic-specific cyclin-B)
- rbx-1 (RING-box protein 1)
- pptr-2 (Serine/threonine protein phosphatase 2A regulatory subunit)
- cul-2 (Cullin-2)
- zyg-11 (Early embryogenesis protein zyg-11)
- ekl-1 (Tudor domain-containing protein)
- cyb-2.2 (Cyclin N-terminal domain-containing protein)
- meg-1 (Protein meg-1)
- elli-1 (Enlarged germline granules protein 1)
- mbk-2 (Dual specificity tyrosine-phosphorylation-regulated kinase mbk-2)
- drh-3 (Helicase ATP-binding domain-containing protein)
- pptr-1 (Serine/threonine-protein phosphatase 2A regulatory subunit pptr-1)
- cdk-1 (Cyclin-dependent kinase 1)
- tag-250 (Putative protein tag-250)
- sir-2.4 (NAD-dependent protein deacetylase sir-2.4)
- pam-1 (Puromycin-sensitive aminopeptidase)
- pgl-1 (Guanyl-specific ribonuclease pgl-1)
- src-1 (Tyrosine protein-kinase src-1)
- ego-1 (RNA-directed RNA polymerase)
- meg-2 (Protein meg-2)
- emb-30 (Abnormal embryogenesis protein 30)

GO term: embryonic axis specification
The establishment, maintenance and elaboration of a pattern along a line or a point in an embryo.
Identifier: GO:0000578
Parent terms: is a axis specification; is a embryonic pattern specification
Child terms with annotated genes: anterior/posterior axis specification, embryo (31)
